Compound: CC-671
Species: Homo sapiens
Database: Probes & Drugs

Targets (14):
- DYRK1B (dual specificity tyrosine phosphorylation regulated kinase 1B): biochemical pActivity 6.8
- CLK1 (CDC like kinase 1): biochemical pActivity 6.52
- CLK2 (CDC like kinase 2): biochemical pActivity 8.2; cellular pActivity 5.25
- MAPK9 (mitogen-activated protein kinase 9): biochemical pActivity 5.89
- PHKG1 (phosphorylase kinase catalytic subunit gamma 1): biochemical pActivity 6.87
- CLK3 (CDC like kinase 3): biochemical pActivity 6.52
- MAPK10 (mitogen-activated protein kinase 10): biochemical pActivity 6.17
- TTK (TTK protein kinase): biochemical pActivity 8.3; cellular pActivity 5.74
- DYRK1A (dual specificity tyrosine phosphorylation regulated kinase 1A): biochemical pActivity 6.98
- PIP4K2C (phosphatidylinositol-5-phosphate 4-kinase type 2 gamma): biochemical pActivity 5.92
- CAMKK2 (calcium/calmodulin dependent protein kinase kinase 2): biochemical pActivity 6.14
- DYRK3 (dual specificity tyrosine phosphorylation regulated kinase 3): biochemical pActivity 7.0
- MAPK8 (mitogen-activated protein kinase 8): biochemical pActivity 5.89
- CYP3A4 (cytochrome P450 family 3 subfamily A member 4): biochemical pActivity 6.55
